Organism: Sus scrofa
Source: Gene Ontology annotations
Aspect: molecular function
Evidence codes: IBA biological aspect of ancestor; IEA electronic annotation; ISS sequence or structural similarity

Genes annotated directly (9):
- AURKA: enables, IEA; ISS
- BUB1B: enables, IBA; IEA
- CCL3L1 (chemokine (C-C motif) ligand 3-like 1): enables, ISS
- CSNK1A1: enables, IEA; ISS
- GRK5: enables, IBA
- PEAK3 (PEAK family member 3): enables, IBA
- SPEGNB (SPEG neighbor): enables, IBA
- TRPM6 (transient receptor potential cation channel subfamily M member 6): enables, IBA; IEA
- TRPM7 (transient receptor potential cation channel subfamily M member 7): enables, IBA; IEA

Genes annotated directly: enables, IEA (425):
A0A286ZNZ8, A0A287AFW9, A0A287ANG8, A0A287B5K4, A0A5G2RBJ3, A0A8W4FHF6, A0A8W4FLF1, AAK1, ABL1, ABL2, ACVR1, ACVR1B, ACVR1C, ACVR2A, ACVR2B, ACVRL1, AKT1, AKT2, AKT3, AMHR2, ARAF, ATM, ATR, AURKB, AURKC,
AVP, AXL, BCKDK, BLK, BMP2K, BMPR1A, BMPR1B, BMX, BRAF, BRSK1, BRSK2, BTK, CAMK1, CAMK1D, CAMK1G, CAMK2A, CAMK2B, CAMK2D, CAMK2G, CAMK4, CAMKK1, CAMKK2, CCND1, CDC42BPA, CDC42BPB,
CDC42BPG, CDC7, CDK1, CDK10, CDK11, CDK12, CDK14, CDK15, CDK16, CDK17, CDK18, CDK19, CDK2, CDK20, CDK3, CDK4, CDK5, CDK6, CDK7, CDK8, CDK9, CDKL1, CDKL2, CDKL3, CDKL4,
CHEK1, CHEK2, CHUK, CILK1, CIT, CLK1, CLK2, CLK3, CLK4, CLNS1A, COQ8B, CSF1R, CSK, CSNK1D, CSNK1E, CSNK1G1, CSNK1G2, CSNK1G3, CSNK2A1, CSNK2A2, DAPK1, DAPK2, DAPK3, DCLK1, DCLK2,
DCLK3, DDR1, DDR2, DMPK, DSTYK, DYRK1A, DYRK1B, DYRK2, DYRK3, DYRK4, EGFR, EIF2AK1, EIF2AK2, EIF2AK3, EIF2AK4, EPHA1, EPHA10, EPHA2, EPHA3, EPHA4, EPHA5, EPHA6, EPHA7, EPHA8, EPHB1,
EPHB2, EPHB3, EPHB4, EPHB6, ERBB2, ERBB3, ERBB4, ERN1, ERN2, FAM20C, FER, FES, FGFR1, FGFR2, FGFR3, FGFR4, FGR, FLT1, FLT3, FLT4, FRK, FYN, GAK, GRK1, GRK2,
GRK3, GRK4, GRK6, GRK7, GSK3A, GSK3B, GUCY2C, GUCY2D, HASPIN, HCK, HIPK1, HIPK2, HIPK3, HIPK4, HUNK, IGF1R, IKBKB, IKBKE, ILK, INSR, INSRR, IRAK1, ITK, JAK1, JAK2,
JAK3, KDR, KIT, LATS1, LATS2, LCK, LIMK1, LIMK2, LMTK1, LOC100513119, LOC100621492, LOC102161156, LOC106504268, LRRK2, LYN, MAK, MAP2K1, MAP2K2, MAP2K3, MAP2K4, MAP2K6, MAP3K1, MAP3K10, MAP3K11, MAP3K12,
MAP3K14, MAP3K15, MAP3K2, MAP3K20, MAP3K21, MAP3K3, MAP3K4, MAP3K5, MAP3K6, MAP3K7, MAP3K8, MAP3K9, MAP4K4, MAPK1, MAPK10, MAPK12, MAPK15, MAPK3, MAPK4, MAPK6, MAPK7, MAPK8, MAPK9, MAPKAPK2, MAPKAPK3,
MAPKAPK5, MARK1, MARK2, MARK3, MARK4, MAST1, MAST2, MAST3, MAST4, MASTL, MATK, MELK, MERTK, MET, MINK1, MKNK1, MKNK2, MLKL, MOK, MST1R, MTOR, MUSK, MYLK, MYLK2, MYLK3,
MYLK4, NEK10, NEK11, NEK3, NEK4, NEK6, NEK7, NEK8, NEK9, NIM1K, NLK, NME7, NPR1, NPR2, NRBP1, NRBP2, NTRK1, NTRK2, NTRK3, NUAK1, NUAK2, OBSCN, PAK2, PAK3, PAK4,
PASK, PBK, PDGFRA, PDGFRB, PDK1, PDK2, PDK3, PDK4, PDPK1, PHKG1, PHKG2, PIK3C3, PIK3R4, PIM1, PIM2, PIM3, PINK1, PKDCC, PKN1, PKN2, PKN3, PLK1, PLK2, PLK3, PLK4,
PLK5, PNCK, PRKAA1, PRKAA2, PRKACA, PRKACB, PRKCA, PRKCB, PRKCD, PRKCE, PRKCG, PRKCH, PRKCI, PRKCQ, PRKCZ, PRKD1, PRKD2, PRKD3, PRKDC, PRKG1, PRKG2, PRODH2, PRP4K, PSKH1, PTK2,
PTK2B, PTK6, PTK7, RASSF2, RET, RIPK1, RIPK2, RIPK4, ROCK1, ROCK2, ROR1, ROR2, ROS1, RPS6KA1, RPS6KA2, RPS6KA3, RPS6KA4, RPS6KA5, RPS6KA6, RPS6KB1, RPS6KB2, RYK, SBK1, SBK2, SCYL3,
SGK1, SGK2, SGK3, SIK1, SIK2, SIK3, SLK, SNRK, SRC, SRMS, SRPK1, SRPK2, SRPK3, STK10, STK11, STK16, STK17A, STK17B, STK25, STK26, STK3, STK32A, STK32B, STK32C, STK33,
STK36, STK38, STK38L, STK4, STK40, STYK1, SYK, TAOK1, TAOK2, TAOK3, TEC, TEK, TESK1, TESK2, TEX14, TGFBR1, TGFBR2, TIE1, TLK1, TLK2, TNIK, TNK1, TNK2, TNNI3K, TP53RK,
TRIM24, TRIM28, TRIO, TSSK1, TSSK2, TSSK4, TSSK6, TTK, TXK, TYK2, TYRO3, UHMK1, ULK1, ULK2, ULK3, VRK1, VRK2, VRK3, WEE1, WEE2, WNK1, WNK2, WNK3, WNK4, YES1

Genes annotated directly: enables, IEA; IBA (21):
RIPK3, BUB1, MAP2K5, PKMYT1, MOS, LMTK3, MAP3K13, NEK2, KSR2, MAP2K7, LMTK2, RAF1, STK35, NEK5, PEAK1, PDIK1L, BLTP2, NEK1, MAP3K19, KSR1, CDKL5

Shown not to apply (2):
- RPS6KC1: enables, IBA
- RPS6KL1: enables, IBA

Further genes annotated to more specific terms (73):
A0A287B798, A0A287BPL9, ALPK1, ALPK2, ALPK3, BAZ1B, BCR, BMPR2, BRD2, BRD4, CAMKV, CASK, CCND3, CCNK, CDK13, CIITA, DCAF1, DGKQ, DIPK1C, EEF2K, EFEMP1, FASTK, FGFRL1, FJX1, HJV,
HTATIP2, IRAK4, LOC110258060, LOC110261493, LRRK1, MAP4K1, MAP4K2, MAP4K3, MAP4K5, MAPK11, MAPK13, MAPK14, MAPKAP1, MLST8, MPZ, MYO3B, NME1, NME2, NME3, NME4, NME6, NRP1, NRP2, OXSR1, PAK5,
PAK6, PCK1, PDGFRL, PGK1, PIK3CA, PIK3CB, PIK3CG, PIKFYVE, PRKAB2, RIOK1, RIOK3, RPTOR, SMG1, SPACA4, STK24, STK39, STKLD1, TBK1, TGFBR3, TGFBR3L, TSSK3, TTBK1, ZAP70

GO term: protein kinase activity
Catalysis of the phosphorylation of an amino acid residue in a protein, usually according to the reaction: a protein + ATP = a phosphoprotein + ADP.
Identifier: GO:0004672
Parent terms: is a kinase activity; is a phosphotransferase activity, alcohol group as acceptor; is a catalytic activity, acting on a protein
Child terms with annotated genes: protein histidine kinase activity (5); protein serine/threonine kinase activity (409); protein serine/threonine/tyrosine kinase activity (23); protein tyrosine kinase activity (119); transmembrane receptor protein kinase activity (73); histone kinase activity (18); beta-adrenergic receptor kinase activity (3); cyclin-dependent protein kinase activity (30); protein serine kinase activity (using GTP as donor) (1); protein serine kinase activity (67)
